Organism: Homo sapiens
Source: Probes & Drugs

Targets (10):
- CHRNA1 (cholinergic receptor nicotinic alpha 1 subunit): cellular pActivity 7.92
- CHRNA3 (cholinergic receptor nicotinic alpha 3 subunit): cellular pActivity 8.62
- CHRNA4 (cholinergic receptor nicotinic alpha 4 subunit): cellular pActivity 7.8
- CHRNB1 (cholinergic receptor nicotinic beta 1 subunit): cellular pActivity 7.92
- CHRNB2 (cholinergic receptor nicotinic beta 2 subunit): cellular pActivity 7.77
- CHRNB4 (cholinergic receptor nicotinic beta 4 subunit): cellular pActivity 7.8
- CHRND (cholinergic receptor nicotinic delta subunit): cellular pActivity 7.92
- CHRNG (cholinergic receptor nicotinic gamma subunit): cellular pActivity 7.92
- SLC6A2 (solute carrier family 6 member 2): cellular pActivity 5.39
- SLC6A3 (solute carrier family 6 member 3): cellular pActivity 5.71

Compound: PD089654
